Gene list: Hereditary angioedema
Species: Homo sapiens
Database: Enrichr library Rare Diseases AutoRIF Gene Lists
Set type: genes associated with a disease
Resource: https://amp.pharm.mssm.edu/geneshot/

Genes (139):
ABO, ACE, ACR, ADA, ADM, ANG, ANGPT1, APP, AQP4, ASL, ATM, AVIL, AVP, BAD, BCR, BIRC3, BOLL, BRCA1, BSN, C1R, C1S, C2, C3, C4A, C4B,
C5, C6, C7, C9, CA2, CAPS, CAPS2, CARD11, CD4, CD40, CD46, CD5, CD55, CD69, CEACAM5, CFB, CFP, CIC, CLU, CR1, CRP, CYBB, DAO, DMD, DOCK8,
ESM1, F11, F12, F7, FAS, FCER1A, FCN3, FES, FOS, FOXP3, GAL, GAN, GCA, GPT, GSS, HLA-A, HLA-B, HP, IGHV1-2, IL17C, INA, INHA, ITCH, KARS1, KIT,
KLKB1, KY, LAT, MAL, MALL, MARCO, MASP1, MASP2, MBL2, MIP, MOAP1, MPO, MSC, MTHFR, MTOR, NLRP12, NLRP3, NOS3, NOTCH2, OTOR, PAH, PALM, PGD, PGM1, PIK3R1,
PIP, PLCG2, PLG, POLE, POMC, POR, PRL, PTX3, RAG1, RAG2, RAN, REN, SALL1, SCD, SCT, SERPING1, SHBG, SRC, STAT1, STAT3, STS, SYK, TAT, TF, TFPI,
TG, TGFB1, TGFB2, TGFB3, TLE5, TLR9, TNF, TRPM2, TRPV3, TTPA, VEGFA, VEGFC, VWF, XPNPEP2
